Kinase: DSTYK (dual serine/threonine and tyrosine protein kinase)
Species: Homo sapiens
Database: KEA3, ARCHS4.coexp library
Content: genes co-expressed with the kinase across public RNA-seq samples

Co-expressed genes (300):
AAK1, ABCA9, ABCB5, ABCB9, ACBD7, ACOXL, ACSL6, ADAMTSL3, ADCY2, AGO3, ANKS1B, AP4S1, ARHGEF4, ARHGEF9, ARMC9, ARSG, ASB3, ASPA, ASTN2, ATG10, ATOX1, ATP1A4, BCAS4, BEX3, C5AR2,
CA5A, CABLES1, CACNA1A, CACNB4, CACNG8, CALM1, CATSPERG, CCDC122, CCDC30, CCNB3P1, CDKL5, CEP41, CEP89, CFAP54, CFAP69, CFAP92, CHCHD6, CHD9, CHST12, CHST6, CIPC, CLN5, CNKSR3, CNR2, CREG2,
CYB5R5, CYCSP45, CYP27C1, CYP46A1, CYSLTR1, DAPK2, DCDC1, DISP2, DMAC2L, DNAL1, DOC2A, DYNC1I1, EFCAB5, EML6, ERCC4, ETFBKMT, EXOSC6, FAM221A, FAM227A, FAM228B, FBXL20, FBXO48, FMN1, FMN2, FOXL2NB,
FRK, FRMPD1, FRRS1L, GABBR2, GABPB2, GALR1, GAPDHP19, GDPGP1, GEMIN6, GFOD2, GK5, GLB1L3, GPATCH2, GPR137C, GPR143, GPR161, GRAMD4P3, GRK4, GSDMA, GSTO2, GTF2IP7, GTF2IRD2, GYG2P1, HCAR1, HELB,
HERC2P5, HERC2P8, HINFP, HNRNPA1P54, HTN1, HYCC2, HYKK, IFT38, INTU, IPMKP1, IRGQ, IZUMO2, KCNB1, KCNG4, KCNJ14, KCNV1, KCTD19, KIAA1328, KIF6, KIR3DX1, KIRREL3, LHFPL5, LINC02210, LRIG2, LRRC57,
LRRN4CL, LRTOMT, LTO1, LYPD5, LYRM7, MAGI2, MAP3K13, MAPT, MCF2L2, MGAT4C, MIA-RAB4B, MIPOL1, MITF, MLANA, MMACHC, MORN3, MPV17L, MRLN, MRPS17P1, MYO5A, MYT1L, NDUFS6, NDUFV3, NEGR1, NOL9,
NOS1, NPFFR1, NPHP3, NRDE2, NT5DC3, NUGGC, OCA2, ODF2L, OLA1P3, OPA3, OPHN1, OPRD1, OR1AB1P, OR7D2, OSTM1, OTUD7B, P2RX5-TAX1BP3, PAAF1, PCDHA4, PCDHB1, PCDHGA6, PDE11A, PDE4C, PDZD7, PEAK1,
PEX26, PGBD4, PGBD5, PHACTR1, PKD1L2, PLA2G4C, PLEKHA5, PMEL, POLN, POU5F2, PPM1K, PPP5D1P, PRR19, PRXL2C, PSMB7P1, PSMG4, PSPN, RBFOX3, RBM22P2, RGS9, RILPL1, RIMS2, RNF157, RNFT2, RPAP2,
RPLP0P2, RPP14, RPS27AP14, RPS6KA5, RPS6KL1, RYR3, SACK1F, SBF2, SCAI, SCAND2P, SFT2D2, SHISA9, SHOX, SLC1A6, SLC24A5, SLC35E3, SLC45A2, SLC7A14, SLC9A4, SLFN12L, SLITRK5, SPATA6L, SPIRE2, STPG1, STRC,
STX16, SVOP, TAF8, TBC1D24, TBC1D7, TCEANC2, TCF23, TDRD12, TLCD2, TMEM182, TMEM192, TMEM212, TMEM213, TMEM266, TNRC6B, TOR1AIP2, TRIM72, TRIM73, TRMT9B, TRPM1, TSLIG3C, TSPAN10, TTC7B, TYRO3, TYRP1,
TYW5, UBXN2A, UEVLD, UNC80, USHBP1, USP8, VPS53, WDPCP, WDR17, WFDC1, WTIP, XPNPEP3, YIPF4, ZBTB25, ZBTB8A, ZBTB8B, ZFYVE16, ZKSCAN3, ZNF26, ZNF264, ZNF37BP, ZNF382, ZNF383, ZNF431, ZNF445,
ZNF471, ZNF483, ZNF506, ZNF527, ZNF554, ZNF556, ZNF557, ZNF562, ZNF662, ZNF665, ZNF667, ZNF674, ZNF70, ZNF713, ZNF716, ZNF726, ZNF774, ZNF785, ZNF793, ZNF8, ZNF829, ZNF835, ZNF843, ZNF891, ZNF969P
